# long QT syndrome

Organism: Rattus norvegicus
Source: Rat Genome Database disease ontology annotations
Evidence codes: IAGP association of genotype and phenotype; ISO sequence orthology

An autosomal genetic disease that is characterized by delayed repolarization of the heart following a heartbeat increases the risk of episodes of torsade de pointes (TDP, a form of irregular heartbeat that originates from the ventricles).

Genes annotated directly (86):
- Kcnj5 (potassium inwardly-rectifying channel, subfamily J, member 5): ISO from ClinVar PMID:11278615; ISO from ClinVar PMID:17967416
- Tmpo (thymopoietin): ISO from ClinVar PMID:24033266
- Gnai2 (G protein subunit alpha i2): ISO from ClinVar PMID:25741868
- Oxtr (oxytocin receptor): ISO from ClinVar PMID:09536092
- Calm2 (calmodulin 2): ISO from ClinVar; ISO from ClinVar PMID:11569915
- Ssuh2 (ssu-2 homolog): ISO from ClinVar PMID:10227634
- Ldb3 (LIM domain binding 3): ISO from ClinVar PMID:25741868
- Pigu (phosphatidylinositol glycan anchor biosynthesis, class U): ISO from ClinVar PMID:28492532
- Mypn (myopalladin): ISO from ClinVar PMID:25741868
- Arl13b (ARF like GTPase 13B): ISO from ClinVar PMID:28492532
- Cacnb2 (calcium voltage-gated channel auxiliary subunit beta 2): ISO from ClinVar PMID:20817017
- Asb10 (ankyrin repeat and SOCS box-containing 10): ISO from ClinVar PMID:16470702
- Dmd (dystrophin): ISO from ClinVar PMID:18583217
- Slmap (sarcolemma associated protein): ISO from ClinVar PMID:28492532
- Jup (junction plakoglobin): ISO from ClinVar PMID:25741868
- Cav3 (caveolin 3): ISO from ClinVar PMID:09536092; ISO from ClinVar PMID:12666119
- Ackr3 (atypical chemokine receptor 3): ISO from ClinVar PMID:25741868
- Bag3 (BAG cochaperone 3): ISO from ClinVar PMID:28492532
- Tmem176a (transmembrane protein 176A): ISO from ClinVar PMID:10973849
- Trpm4 (transient receptor potential cation channel, subfamily M, member 4): ISO from ClinVar PMID:21887725
- Scn5a (sodium voltage-gated channel alpha subunit 5): ISO from ClinVar PMID:10200053; ISO from ClinVar PMID:10377081; ISO from CTD PMID:10627139; 10 more
- Mybpc3 (myosin binding protein C3): ISO from ClinVar PMID:16335287; ISO from ClinVar PMID:16715312
- Cacna1s (calcium voltage-gated channel subunit alpha1 S): ISO from ClinVar PMID:25741868
- Dsp (desmoplakin): ISO from ClinVar PMID:16467215; ISO from ClinVar PMID:20524011
- Asxl2 (ASXL transcriptional regulator 2): ISO from ClinVar PMID:27693232
- Pomc (proopiomelanocortin): ISO from CTD PMID:19931775
- Ttr (transthyretin): ISO from ClinVar PMID:10211412; ISO from ClinVar PMID:10506096
- Rnf207 (ring finger protein 207): ISO from ClinVar PMID:25741868
- Sirt6 (sirtuin 6): ISO from ClinVar; ISO from ClinVar PMID:26132555
- Kcne3 (potassium voltage-gated channel subfamily E regulatory subunit 3): ISO from ClinVar PMID:25741868
- Syne2 (spectrin repeat containing nuclear envelope protein 2): ISO from ClinVar PMID:28492532
- Lmna (lamin A/C): ISO from ClinVar PMID:10580070; ISO from ClinVar PMID:12768443
- Myh7 (myosin heavy chain 7): ISO from ClinVar PMID:12707239; ISO from ClinVar PMID:23283745; ISO from ClinVar PMID:25741868
- Cyp1a1 (cytochrome P450, family 1, subfamily a, polypeptide 1): ISO from CTD PMID:26988683
- Rbm20 (RNA binding motif protein 20): ISO from ClinVar PMID:25741868
- Cacna1c (calcium voltage-gated channel subunit alpha1 C): ISO from ClinVar PMID:12166659; ISO from ClinVar PMID:15454078; ISO from ClinVar PMID:15863612
- Scn10a (sodium voltage-gated channel alpha subunit 10): ISO from ClinVar PMID:25741868
- Gbx1 (gastrulation brain homeobox 1): ISO from ClinVar PMID:10973849
- Prkag2 (protein kinase AMP-activated non-catalytic subunit gamma 2): ISO from ClinVar PMID:24033266
- Pkp2 (plakophilin 2): ISO from ClinVar PMID:16567567
- Kcnj2 (potassium inwardly-rectifying channel, subfamily J, member 2): ISO from ClinVar PMID:11371347
- Akap9 (A-kinase anchoring protein 9): ISO from ClinVar PMID:16199547
- Scn3b (sodium voltage-gated channel beta subunit 3): ISO from ClinVar PMID:25741868
- Ryr2 (ryanodine receptor 2): ISO from ClinVar PMID:11159936
- Calm3 (calmodulin 3): ISO from ClinVar PMID:17576681
- Kif11 (kinesin family member 11): ISO from ClinVar PMID:28492532
- Abcc8 (ATP binding cassette subfamily C member 8): ISO from ClinVar PMID:10204114
- Tnni3 (troponin I3, cardiac type): ISO from ClinVar PMID:22464770
- Kcnq1<dfk>: IAGP PMID:16368876
- Nexn (nexilin (F actin binding protein)): ISO from ClinVar PMID:24033266
- Ank2 (ankyrin 2): ISO from ClinVar PMID:11334825; ISO from ClinVar PMID:12571597; ISO from ClinVar PMID:15178757 | susceptibility, ISO PMID:12571597
- Kcnh2 (potassium voltage-gated channel subfamily H member 2): ISO from ClinVar PMID:10086971; ISO from CTD PMID:11741928; ISO PMID:15840476; 18 more
- Kcne1 (potassium voltage-gated channel subfamily E regulatory subunit 1): ISO from ClinVar PMID:10400998; ISO from CTD PMID:14510655; ISO PMID:15840476; 1 more | susceptibility, ISO PMID:19695459
- Kat6a (lysine acetyltransferase 6A): ISO from ClinVar PMID:17374998
- Pfkfb1 (6-phosphofructo-2-kinase/fructose-2,6-biphosphatase 1): ISO from ClinVar PMID:25741868
- Ptpn11 (protein tyrosine phosphatase, non-receptor type 11): ISO from ClinVar PMID:14644997
- Sh3bp2 (SH3-domain binding protein 2): ISO from ClinVar PMID:28492532
- Ctnna3 (catenin alpha 3): ISO from ClinVar PMID:28416588
- Hcn4 (hyperpolarization activated cyclic nucleotide-gated potassium channel 4): ISO from ClinVar PMID:28492532
- Slc2a2 (solute carrier family 2 member 2): ISO from ClinVar PMID:11810292
- Kcnq1 (potassium voltage-gated channel subfamily Q member 1): IAGP PMID:16368876; ISO from ClinVar PMID:1000359; ISO from ClinVar PMID:10024302; 28 more | severity, ISO PMID:22199116
- Braf (B-Raf proto-oncogene, serine/threonine kinase): ISO from ClinVar PMID:25741868
- Snta1 (syntrophin, alpha 1): ISO from ClinVar PMID:16199547; ISO PMID:19684871
- Ttn (titin): ISO from ClinVar PMID:17344846; ISO from ClinVar PMID:21270786; ISO from ClinVar PMID:23861362
- Vcl (vinculin): ISO from ClinVar PMID:25741868; ISO from ClinVar PMID:28492532
- Lama4 (laminin subunit alpha 4): ISO from ClinVar PMID:25741868
- Tmem176b (transmembrane protein 176B): ISO from ClinVar PMID:16470702
- Dsc2 (desmocollin 2): ISO from ClinVar PMID:23861362
- Rit1 (Ras-like without CAAX 1): ISO from ClinVar PMID:25049390
- Pten (phosphatase and tensin homolog): ISO from CTD PMID:21097842
- Myh6 (myosin heavy chain 6): ISO from ClinVar PMID:23861362; ISO from ClinVar PMID:25741868
- Scn4a (sodium voltage-gated channel alpha subunit 4): ISO from ClinVar PMID:28492532
- Csrp3 (cysteine and glycine rich protein 3): ISO from ClinVar PMID:24033266
- Kcne2 (potassium voltage-gated channel subfamily E regulatory subunit 2): ISO from CTD PMID:10219239; ISO from ClinVar PMID:10219239; ISO PMID:15840476
- Tgfb3 (transforming growth factor, beta 3): ISO from ClinVar PMID:28492532
- Scn1b (sodium voltage-gated channel beta subunit 1): ISO from ClinVar PMID:21994374
- Tmem43 (transmembrane protein 43): ISO from ClinVar PMID:25343256
- Casq2 (calsequestrin 2): ISO from ClinVar PMID:24033266
- Tmub1 (transmembrane and ubiquitin-like domain containing 1): ISO from ClinVar PMID:10973849
- Naa10 (N(alpha)-acetyltransferase 10, NatA catalytic subunit): ISO from ClinVar PMID:24431331
- Calm1 (calmodulin 1): ISO from ClinVar PMID:25741868
- Ryr1 (ryanodine receptor 1): ISO from ClinVar PMID:25741868
- Cacna2d1 (calcium voltage-gated channel auxiliary subunit alpha2delta 1): ISO from ClinVar PMID:28492532
- Nkx2-5 (NK2 homeobox 5): ISO from ClinVar PMID:19948535
- Dsg2 (desmoglein 2): ISO from ClinVar PMID:17105751; ISO from ClinVar PMID:25741868
- Gpd1l (glycerol-3-phosphate dehydrogenase 1 like): ISO from ClinVar PMID:11839626

Genes annotated directly: ISO from ClinVar (90):
- Abcc9 (ATP binding cassette subfamily C member 9)
- Abcf1 (ATP binding cassette subfamily F member 1)
- Akap8 (A-kinase anchoring protein 8)
- Ankrd31 (ankyrin repeat domain 31)
- Arhgap22 (Rho GTPase activating protein 22)
- Arvcf (ARVCF, delta catenin family member)
- Baiap3 (BAI1-associated protein 3)
- Bcl9 (BCL9, transcription coactivator)
- Cacna1d (calcium voltage-gated channel subunit alpha1 D)
- Cacna1i (calcium voltage-gated channel subunit alpha1 I)
- Ccn3 (cellular communication network factor 3)
- Ccnd1 (cyclin D1)
- Cd276 (Cd276 molecule)
- Celsr1 (cadherin, EGF LAG seven-pass G-type receptor 1)
- Cit (citron rho-interacting serine/threonine kinase)
- Ctrl (chymotrypsin-like)
- Dip2a (Dip2 acetate--CoA ligase A)
- Dpp6 (dipeptidyl peptidase like 6)
- Elmod2 (ELMO domain containing 2)
- Erap1 (endoplasmic reticulum aminopeptidase 1)
- Fgf2 (fibroblast growth factor 2)
- Gpatch2 (G patch domain containing 2)
- Guf1 (GTP binding elongation factor GUF1)
- Hk3 (hexokinase 3)
- Hkdc1 (hexokinase domain containing 1)
- Hnrnpm (heterogeneous nuclear ribonucleoprotein M)
- Ints8 (integrator complex subunit 8)
- Itpr3 (inositol 1,4,5-trisphosphate receptor, type 3)
- Kcna10 (potassium voltage-gated channel subfamily A member 10)
- Kif21b (kinesin family member 21B)
- Lrba (LPS responsive beige-like anchor protein)
- Lrrc8e (leucine rich repeat containing 8 VRAC subunit E)
- Mblac1 (metallo-beta-lactamase domain containing 1)
- Mdn1 (midasin AAA ATPase 1)
- Midn (midnolin)
- Mki67 (marker of proliferation Ki-67)
- Muc16 (mucin 16, cell surface associated)
- Mybphl (myosin binding protein H-like)
- Mylk4 (myosin light chain kinase family, member 4)
- Net1 (neuroepithelial cell transforming 1)
- Nlrx1 (NLR family member X1)
- Nos1ap (nitric oxide synthase 1 adaptor protein)
- Nr5a2 (nuclear receptor subfamily 5, group A, member 2)
- Nrip1 (nuclear receptor interacting protein 1)
- Pi4ka (phosphatidylinositol 4-kinase alpha)
- Pik3cg (phosphatidylinositol-4,5-bisphosphate 3-kinase, catalytic subunit gamma)
- Pkd1l2 (polycystin 1 like 2)
- Plcb4 (phospholipase C, beta 4)
- Polrmt (RNA polymerase mitochondrial)
- Prokr1 (prokineticin receptor 1)
- Prss12 (serine protease 12)
- Prss57 (serine protease 57)
- Ptpn13 (protein tyrosine phosphatase, non-receptor type 13)
- Ralgapa1 (Ral GTPase activating protein catalytic subunit alpha 1)
- Rem1 (RRAD and GEM like GTPase 1)
- Rims1 (regulating synaptic membrane exocytosis 1)
- Sdc1 (syndecan 1)
- Shank3 (SH3 and multiple ankyrin repeat domains 3)
- Sidt1 (SID1 transmembrane family, member 1)
- Slc2a5 (solute carrier family 2 member 5)
- Slc35a2 (solute carrier family 35 member A2)
- Slc6a17 (solute carrier family 6 member 17)
- Snapc4 (small nuclear RNA activating complex, polypeptide 4)
- Snapc5 (small nuclear RNA activating complex, polypeptide 5)
- Snd1 (staphylococcal nuclease and tudor domain containing 1)
- Stk32b (serine/threonine kinase 32B)
- Syk (spleen associated tyrosine kinase)
- Tctn3 (tectonic family member 3)
- Tdrd6 (tudor domain containing 6)
- Tgfbrap1 (transforming growth factor, beta receptor associated protein 1)
- Tlnrd1 (talin rod domain containing 1)
- Top2a (DNA topoisomerase II alpha)
- Trhde (thyrotropin-releasing hormone degrading enzyme)
- Trio (trio Rho guanine nucleotide exchange factor)
- Trmu (tRNA mitochondrial 2-thiouridylase)
- Ubr4 (ubiquitin protein ligase E3 component n-recognin 4)
- Ubr5 (ubiquitin protein ligase E3 component n-recognin 5)
- Ubr7 (ubiquitin protein ligase E3 component n-recognin 7)
- Ufm1 (ubiquitin-fold modifier 1)
- Upp1 (uridine phosphorylase 1)
- Usp19 (ubiquitin specific peptidase 19)
- Veph1 (ventricular zone expressed PH domain-containing 1)
- Vps13b (vacuolar protein sorting 13 homolog B)
- Vsx1 (visual system homeobox 1)
- Wdr25 (WD repeat domain 25)
- Wdr26 (WD repeat domain 26)
- Wwc2 (WW and C2 domain containing 2)
- Yme1l1 (YME1-like 1 ATPase)
- Zfp174 (zinc finger protein 174)
- Zfp862 (zinc finger protein 862)

Further genes annotated to more specific terms (5):
- Snrpe (small nuclear ribonucleoprotein polypeptide E)
- Kcnc2 (potassium voltage-gated channel subfamily C member 2)
- Scn4b (sodium voltage-gated channel beta subunit 4)
- Alg10 (ALG10, alpha-1,2-glucosyltransferase)
- Lrp12 (LDL receptor related protein 12)

Identifier: DOID:2843
Synonyms: long Q-T syndrome; LQT; PROLONGED QT INTERVAL
Parent terms: is a intrinsic cardiomyopathy; is a congenital heart disease; is a syndrome; is a Cardiac Arrhythmias
Child terms with annotated genes: Andersen-Tawil syndrome (1); Timothy syndrome (1); long QT syndrome 16 (1); long QT syndrome 1 (16); long QT syndrome 2 (5); long QT syndrome 3 (1); long QT syndrome 5 (1); long QT syndrome 6 (1); long QT syndrome 8 (1); long QT syndrome 9 (1); long QT syndrome 10 (1); long QT syndrome 11 (1); long QT syndrome 12 (2); long QT syndrome 13 (1); long QT syndrome 14 (1); long QT syndrome 15 (1); long QT syndrome 4 (1); Jervell-Lange Nielsen syndrome (2); Long QT Syndrome 1/2 (2); Long QT Syndrome 2/3 (1); Long QT Syndrome 3/6 (1); Romano-Ward Syndrome (13)
